Myxoinflammatory fibroblastic sarcoma
Homo sapiens, DisGeNET, all sources

UMLS: C1709103
Class: Neoplastic Process

Score below 0.1, mostly text-mined (8):
- TGFBR3 (transforming growth factor beta receptor 3)
- OGA (O-GlcNAcase)
- VGLL3 (vestigial like family member 3)
- BRAF (B-Raf proto-oncogene, serine/threonine kinase)
- CD68 (CD68 molecule)
- FGF8 (fibroblast growth factor 8)
- VIM (vimentin)
- TOM1L2 (target of myb1 like 2 membrane trafficking protein)
